Organism: Caenorhabditis elegans
Source: WormEnrichr library GO Biological Process AutoRIF Predicted zscore
Set type: genes predicted for the term from their co-expression with genes already linked to it

Genes (200):
aap-1, act-2, aho-3, ani-1, attf-2, B0205.1, blos-9, bmk-1, brc-1, brf-1, C06A5.3, C08F8.3, C50B6.3, C50F2.2, capg-1, cash-1, ccep-97, cdc-25.1, cdc-5L, cdl-1, cdt-1, cdt-2, ced-4, ced-9, chaf-1,
chk-1, citk-2, cks-1, clsp-1, cpsf-4, crn-1, ctf-4, cyb-1, cyk-4, D2030.8, daf-18, dna-2, dnsn-1, dog-1, dpff-1, drsh-1, dscc-1, E02D9.1, efl-1, ekl-4, emb-5, eri-9, evl-18, exo-3, F13A7.14,
F26A1.1, F40F8.11, F43G9.4, F46B6.5, F53H1.4, F54D5.5, F57C9.4, F59E12.9, fcd-2, gei-6, gfl-1, gln-6, gls-1, gon-4, gsox-1, H04D03.2, haps-1, hat-1, hcp-1, hcp-2, hcp-4, hcp-6, hel-1, him-1, hrpa-1,
hrpk-2, hsr-9, icp-1, isw-1, jhdm-1, K04G7.1, K05C4.7, kle-2, klp-19, knl-2, knl-3, let-418, let-49, lex-1, lin-35, lin-37, lin-54, lin-65, lsy-22, mbtr-1, mcm-10, mcm-7, mei-1, mel-28, mes-4,
mig-5, mip-2, mis-12, mom-5, mre-11, mrg-1, ndc-80, nefr-1, nrd-1, nse-1, nse-4, nucl-1, nyn-2, orc-1, orc-4, par-2, pbrm-1, pcmd-1, pig-1, plk-1, pola-1, pold-1, pot-1, pqn-59, psf-3,
R04F11.3, rad-51, rae-1, rcor-1, rfc-1, rfc-3, rga-3, rha-1, rif-1.1, rnp-8, rpb-3, rsa-2, rsp-4, sam-4, sas-5, sas-6, scc-1, scc-3, set-14, set-21, sgo-1, sin-3, ska-1, smc-3, smc-5,
smc-6, smrd-1, sna-2, snpc-1.2, snpc-4, spat-1, spdl-1, ssup-72, suds-3, sup-17, swsn-4, swsn-6, swsn-7, syp-5, T04H1.5, T07F8.4, T19H12.2, T24D1.2, tag-65, tam-1, thoc-2, tiar-1, tim-1, top-1, top-2,
tost-1, tpxl-1, tres-1, trul-1, ulp-2, unc-59, unc-61, usp-48, W03C9.2, wapl-1, wdr-5.3, wee-1.3, wrm-1, xpc-1, xpf-1, Y119C1A.1, Y37E11AL.3, Y42H9AR.4, Y48G10A.2, Y4C6B.1, Y59E9AL.36, zen-4, ztf-1, ztf-18, ztf-8

Gene list: histone exchange (GO:0043486)
